Gene set: eating behavior
Species: Homo sapiens
Database: Harmonizome dataset GO Biological Process Annotations 2015
Description: The specific behavior of an organism relating to the intake of food, any substance (usually solid) that can be metabolized by an organism to give energy and build tissue. (Gene Ontology, GO_0042755)
Link: http://amigo.geneontology.org/amigo/term/GO:0042755
Set type: biological process

Genes (26):
AGRP, NMUR2, HCRT, NMU, STAT3, ADRB3, OXTR, BBS12, CPT1A, TRH, HRH3, OXT, TCF15, BSX, NPY5R, P2RY1, RMI1, CCK, IAPP, LEP, UCHL1, ATP8A2, TH, PRLH, PYY,
TACR1
